Dermatitis, Irritant
Homo sapiens, Enrichr library DisGeNET

Set type: genes associated with a disease
Resource: https://www.disgenet.org

Genes (22):
- APRT (adenine phosphoribosyltransferase)
- C2 (complement C2)
- CBR1 (carbonyl reductase 1)
- CCR10 (C-C motif chemokine receptor 10)
- CD80 (CD80 molecule)
- CXCL10 (C-X-C motif chemokine ligand 10)
- CXCL8 (C-X-C motif chemokine ligand 8)
- CXCR3 (C-X-C motif chemokine receptor 3)
- FLG (filaggrin)
- HLA-DPA1 (major histocompatibility complex, class II, DP alpha 1)
- HLA-DPB1 (major histocompatibility complex, class II, DP beta 1)
- IER3 (immediate early response 3)
- IL1A (interleukin 1 alpha)
- IL1B (interleukin 1 beta)
- IL2 (interleukin 2)
- IL4 (interleukin 4)
- OR2B3 (olfactory receptor family 2 subfamily B member 3)
- TNF (tumor necrosis factor)
- TRIM10 (tripartite motif containing 10)
- TRIM31 (tripartite motif containing 31)
- TRIM40 (tripartite motif containing 40)
- WDTC1 (WD and tetratricopeptide repeats 1)
